sodium ion transport
Gallus gallus, Gene Ontology annotations

The directed movement of sodium ions (Na+) into, out of or within a cell, or between cells, by means of some agent such as a transporter or pore.

Identifier: GO:0006814
Synonyms: sodium transport
Parent terms: is a metal ion transport
Child terms with annotated genes: renal sodium ion transport (6); sodium ion transmembrane transport (128)
Aspect: biological process
Evidence codes: IBA biological aspect of ancestor; IEA electronic annotation

Genes annotated directly: involved in, IEA (42):
- SCN1A (sodium voltage-gated channel alpha subunit 1)
- LOC395944 (voltage-gated sodium channel SNS)
- ATP1B3 (ATPase Na+/K+ transporting subunit beta 3)
- SLC9A4 (solute carrier family 9 member A4)
- SLC9A3 (solute carrier family 9 member A3)
- SLC9A6 (solute carrier family 9 member A6)
- SLC4A11 (solute carrier family 4 member 11)
- SLC9A1 (solute carrier family 9 member A1)
- SLC9A8 (solute carrier family 9 member A8)
- ATP1B1 (ATPase Na+/K+ transporting subunit beta 1)
- SCN4A (sodium voltage-gated channel alpha subunit 4)
- SLC9A7 (solute carrier family 9 member A7)
- ASIC1 (acid sensing ion channel subunit 1)
- SLC9A5 (solute carrier family 9 member A5)
- KCNQ1 (potassium voltage-gated channel subfamily Q member 1)
- SCN11A (sodium voltage-gated channel alpha subunit 11)
- TMEM43 (transmembrane protein 43)
- SCN8A (sodium voltage-gated channel alpha subunit 8)
- SCN3B (sodium voltage-gated channel beta subunit 3)
- ASIC5 (acid sensing ion channel subunit family member 5)
- SLC12A3 (solute carrier family 12 member 3)
- COMMD3 (COMM domain containing 3)
- ATP1B4 (ATPase Na+/K+ transporting family member beta 4)
- SCN2A (sodium voltage-gated channel alpha subunit 2)
- SCN3A (sodium voltage-gated channel alpha subunit 3)
- SLC9A2 (solute carrier family 9 member A2)
- SCNN1A (sodium channel epithelial 1 alpha subunit)
- SLC9A9 (solute carrier family 9 member A9)
- SCN4B (sodium voltage-gated channel beta subunit 4)
- ASIC4 (acid sensing ion channel subunit family member 4)
- SCNN1D (sodium channel epithelial 1 delta subunit)
- SLC23A1 (solute carrier family 23 member 1)
- FGF13 (fibroblast growth factor 13)
- ASIC2 (acid sensing ion channel subunit 2)
- SCNN1G (sodium channel epithelial 1 gamma subunit)
- LOC422276 (sodium/hydrogen exchanger 2-like)
- ATP4B (ATPase H+/K+ transporting beta subunit)
- SCNN1B (sodium channel epithelial 1 beta subunit)
- SCN5A (sodium voltage-gated channel alpha subunit 5)
- SCN9A (sodium voltage-gated channel alpha subunit 9)
- SCN1B (sodium voltage-gated channel beta subunit 1)
- ASIC1L (acid-sensing ion channel 1 like)

Genes annotated directly: involved in, IBA (5):
SLC5A6, SLC13A1, SLC5A12, SLC5A8, SLC5A5

Further genes annotated to more specific terms (90):
SLC6A11, KCNK7, ATP1A1, SLC6A18, SLC24A5, LOC112533511, PKD2L1, SLC41A1, HCN3, SLC6A19, HCN2, SLC12A1, SLC24A4, TRPV3, SLC6A8, SLC4A5, CACNA1S, SLC8B1, SLC28A3, SLC6A20, P2RX7, TPCN3, ANO6, KCNK3, WNK1,
SLC4A7, SLC13A2, LOC112530906, CNNM4, SLC4A10, SLC5A9, CHP1, SLC4A9, KCNK9, SLC24A2, SLC34A1, EDNRB, ATP1A3, A0A8V0X7R9, SLC5A1, SLC4A8, CACNA1F, SLC5A3, UNC80, SLC12A2, SLC24A1, SLC38A4, SLC6A12, SLC20A1, SLC6A4,
ATP12A, SLC6A1, SLC13A3, CACNA1B, SLC13A4, TPCN2, OSR1, SLC6A13, CATSPER4, COX16, GRIN1, CACNA1G, ATP1A2, SLC24A3, A0A8V0YXB0, STK39, SLC41A3, SLC13A5, LOC100859837, SLC6A15, SLC4A4, SLC6A14, SLC17A8, SLC8A2, TRPM5,
HCN4, SLC6A2, KLHL3, SLC6A17, SLC8A1, SLC20A2, SLC6A9, SLC38A2, SLC5A10, SLC34A2, NALCN, LOC121107291, SLC6A6, WNK4, HCN1
